Organism: Homo sapiens
Source: miEAA, miRTarBase mature

microRNAs (1):
hsa-miR-1-3p

microRNA set: HYI
